# Downregulated in 5 day CD8 CTLs KO for PTPN2

Organism: Homo sapiens
Source: Enrichr library Enrichr Users Contributed Lists 2020
Set type: gene lists contributed by users
Resource: https://maayanlab.cloud/Enrichr

Genes (25):
- ACVRL1 (activin A receptor like type 1)
- C1QTNF12 (C1q and TNF related 12)
- CDH1 (cadherin 1)
- DAPL1 (death associated protein like 1)
- FBLN1 (fibulin 1)
- FOXP3 (forkhead box P3)
- HDGFL3 (HDGF like 3)
- IFITM1 (interferon induced transmembrane protein 1)
- IFITM3 (interferon induced transmembrane protein 3)
- IGFBP4 (insulin like growth factor binding protein 4)
- LRRC32 (leucine rich repeat containing 32)
- MYCN (MYCN proto-oncogene, bHLH transcription factor)
- NAV1 (neuron navigator 1)
- PIGZ (phosphatidylinositol glycan anchor biosynthesis class Z (Gwada blood group))
- PRNP (prion protein (Kanno blood group))
- PYGL (glycogen phosphorylase L)
- RTP4 (receptor transporter protein 4)
- S100A4 (S100 calcium binding protein A4)
- SHE (Src homology 2 domain containing E)
- SHISA2 (shisa family member 2)
- SLPI (secretory leukocyte peptidase inhibitor)
- ST6GAL1 (ST6 beta-galactoside alpha-2,6-sialyltransferase 1)
- SYNPO (synaptopodin)
- TNFRSF9 (TNF receptor superfamily member 9)
- UNC5B (unc-5 netrin receptor B)
